Disease: Hydrometrocolpos
Species: Homo sapiens
Database: DisGeNET, all sources
UMLS: C0269209
Class: Disease or Syndrome

Score 0.1 to 0.3 (6):
- MKKS (MKKS centrosomal shuttling protein)
- BBS2 (Bardet-Biedl syndrome 2)
- BBS4 (Bardet-Biedl syndrome 4)
- GLI3 (GLI family zinc finger 3)
- WT1 (WT1 transcription factor)
- DYNC2LI1 (dynein cytoplasmic 2 light intermediate chain 1)

Score below 0.1, mostly text-mined (1):
- MKS1 (MKS transition zone complex subunit 1)
